# TAM protein secretion complex

Organism: Pseudomonas aeruginosa PAO1
Source: Gene Ontology annotations
Aspect: cellular component
Evidence codes: IBA biological aspect of ancestor; ISS sequence or structural similarity

A heterooligomeric protein complex that spans the bacterial periplasm and enables the secretion of adhesin proteins in Gram-negative bacteria. In Citrobacter rodentium, Salmonella enterica and Escherichia coli, the TAM complex consists of an Omp85-family protein, TamA, in the outer membrane and TamB in the inner membrane.

Genes annotated directly (2):
- PA2543 (hypothetical protein): part of, ISS; IBA
- PA2542 (hypothetical protein): part of, IBA

Identifier: GO:0097347
Synonyms: translocation and assembly module protein complex
Parent terms: is a protein-containing complex
